regulation of mRNA splicing, via spliceosome (GO:0048024)
Mus musculus, miEAA, GO Annotations indirect mature

microRNAs (31):
mmu-miR-199a-3p, mmu-miR-297a-5p, mmu-miR-129-5p, mmu-miR-3074-5p, mmu-miR-200a-3p, mmu-miR-758-3p, mmu-miR-883b-3p, mmu-miR-5101, mmu-miR-425-5p, mmu-miR-683, mmu-miR-199b-3p, mmu-miR-541-5p, mmu-miR-30e-5p, mmu-miR-362-5p, mmu-miR-883a-3p, mmu-miR-706, mmu-miR-324-3p, mmu-miR-26a-5p, mmu-miR-181a-5p, mmu-miR-5098, mmu-miR-15a-5p, mmu-miR-96-5p, mmu-miR-182-5p, mmu-miR-370-3p, mmu-miR-190a-5p,
mmu-miR-3572-3p, mmu-miR-320-3p, mmu-miR-1197-3p, mmu-miR-340-5p, mmu-miR-141-3p, mmu-miR-741-3p
